Relations of Homo sapiens CNGA1 in curated interaction databases, through Pathway Commons

CNGA1 interacts with NKX6-2 (BioGRID) [PMID 33961781]; PNMA2 (BioGRID) [PMID 33961781]; SELENOH (BioGRID) [PMID 33961781]; SLC24A1 (BioGRID/HPRD) [PMID 12693957]; WWC1 (BioGRID) [PMID 33961781].